Organism: Homo sapiens
Source: Harmonizome dataset PFOCR Pathway Figure Associations 2024
Set type: pathway
Association: protein-pathway associations extracted from figures in published literature
Measurement: association by literature curation

Genes (9):
FOS, FOXO3, JUN, KRAS, MAP3K1, PPM1B, PTEN, SOCS5, TAB2

Set: PMC10932453__F2
Non-coding RNAs in the host response to M (Pathway Figure Optical Character Recognition, )
Study: PMC10932453
Link: https://pfocr.wikipathways.org/figures/PMC10932453__F2.html
